Disease: immunodeficiency, developmental delay, and hypohomocysteinemia
Species: Drosophila melanogaster
Database: Alliance of Genome Resources disease annotations
Description: An autosomal dominant intellectual developmental disorder characterized by immunodeficiency, mildly delayed psychomotor development, poor overall growth from infancy, and hypohomocysteinemia that has material basis in heterozygous mutation in the NFE2L2 gene on chromosome 2q31.
Identifier: DOID:0070747
Synonyms: IMDDHH
Parent terms: is a autosomal dominant intellectual developmental disorder; is a primary immunodeficiency disease; is a Developmental Disabilities; is a amino acid metabolic disorder
Evidence codes: IEA electronic annotation

Associated genes (1):
- cnc (cap-n-collar): implicated via orthology, IEA based on NFE2L2 (Hsa)
